GO term: oxidoreductase activity, acting on single donors with incorporation of molecular oxygen
Species: Mus musculus
Database: Gene Ontology annotations
Description: Catalysis of an oxidation-reduction (redox) reaction in which hydrogen or electrons are transferred from one donor, and molecular oxygen is incorporated into a donor.
Identifier: GO:0016701
Parent terms: is a oxidoreductase activity
Child terms with annotated genes: oxidoreductase activity, acting on single donors with incorporation of molecular oxygen, incorporation of two atoms of oxygen (26); inositol oxygenase activity (1)
Aspect: molecular function
Evidence codes: IEA electronic annotation; ISO sequence orthology

Genes annotated directly (3):
- Hpdl (4-hydroxyphenylpyruvate dioxygenase-like): enables, IEA
- Ptgs2 (prostaglandin-endoperoxide synthase 2): enables, ISO
- Hpd (4-hydroxyphenylpyruvic acid dioxygenase): enables, IEA

Further genes annotated to more specific terms (24):
- Adi1 (acireductone dioxygenase 1)
- Ado (2-aminoethanethiol dioxygenase)
- Alox12 (arachidonate 12-lipoxygenase)
- Alox12b (arachidonate 12-lipoxygenase, 12R type)
- Alox12e (arachidonate lipoxygenase, epidermal)
- Alox15 (arachidonate 15-lipoxygenase)
- Alox5 (arachidonate 5-lipoxygenase)
- Alox5ap (arachidonate 5-lipoxygenase activating protein)
- Alox8 (arachidonate 8-lipoxygenase)
- Aloxe3 (arachidonate lipoxygenase 3)
- Bco1 (beta-carotene oxygenase 1)
- Bco2 (beta-carotene oxygenase 2)
- Cdo1 (cysteine dioxygenase 1, cytosolic)
- Ethe1 (ethylmalonic encephalopathy 1)
- Haao (3-hydroxyanthranilate 3,4-dioxygenase)
- Hgd (homogentisate 1, 2-dioxygenase)
- Ido1 (indoleamine 2,3-dioxygenase 1)
- Ido2 (indoleamine 2,3-dioxygenase 2)
- Miox (myo-inositol oxygenase)
- Pir (pirin)
- Ptgs1 (prostaglandin-endoperoxide synthase 1)
- Rpe65 (retinal pigment epithelium 65)
- Tdo2 (tryptophan 2,3-dioxygenase)
- Tmlhe (trimethyllysine hydroxylase, epsilon)
